Organism: Danio rerio
Source: Gene Ontology annotations
Aspect: biological process
Evidence codes: IEA electronic annotation

Genes annotated directly (2):
- pigw: involved in, IEA
- pigx: involved in, IEA

Further genes annotated to more specific terms (13):
- pgap3 (post-GPI attachment to proteins phospholipase 3)
- pigg
- pigo
- pigp
- pigl
- piga
- pigm
- pign
- pigb
- pgap2 (post-GPI attachment to proteins 2)
- mppe1 (metallophosphoesterase 1)
- slc30a5 (solute carrier family 30 member 5)
- pigv

GO term: GPI anchor metabolic process
The chemical reactions and pathways involving glycosylphosphatidylinositol anchors, molecular mechanisms for attaching membrane proteins to the lipid bilayer of cell membranes. Structurally they consist of a molecule of phosphatidylinositol to which is linked, via the C-6 hydroxyl of the inositol, a carbohydrate chain. This chain is in turn linked to the protein through an ethanolamine phosphate group, the amino group of which is in amide linkage with the C-terminal carboxyl of the protein chain, the phosphate group being esterified to the C-6 hydroxyl of the terminal mannose of the core carbohydrate chain.
Identifier: GO:0006505
Synonyms: glycosylphosphatidylinositol metabolic process; glycosylphosphatidylinositol metabolism; GPI anchor metabolism
Parent terms: is a glycerophospholipid metabolic process; is a glycolipid metabolic process
Child terms with annotated genes: GPI anchor biosynthetic process (15)
